Organism: Schizosaccharomyces pombe
Source: Gene Ontology annotations
Aspect: biological process
Evidence codes: IBA biological aspect of ancestor; IEA electronic annotation

Genes annotated directly (4):
- gal1 (galactokinase Gal1): involved in, IEA; IBA
- gal10 (UDP-glucose 4-epimerase/aldose 1-epimerase Gal10): involved in, IEA
- gal7 (galactose-1-phosphate uridylyltransferase Gal7): involved in, IEA
- uge1 (UDP-glucose 4-epimerase Uge1): involved in, IEA

Further genes annotated to more specific terms (1):
- pgm1 (phosphoglucomutase)

GO term: galactose metabolic process
The chemical reactions and pathways involving galactose, the aldohexose galacto-hexose. D-galactose is widely distributed in combined form in plants, animals and microorganisms as a constituent of oligo- and polysaccharides; it also occurs in galactolipids and as its glucoside in lactose and melibiose.
Identifier: GO:0006012
Synonyms: galactose metabolism
Parent terms: is a hexose metabolic process
Child terms with annotated genes: galactose catabolic process (4)
